Cell type: Endothelial cells, Multiple tissues
Species: Mus musculus
Database: singleCellBase
Subtypes: C6; Brain endothelial cells; Liver Endothelial cells; Lung; Fat endothelial cells; Heart endothelial cells; Brain arterial endothelial cells; Choroid plexus capillary endothelial cells; Lymphatic endothelial cells (LECs); Vascular endothelial cells; Venous endothelial cells; Liver sinusoidal Endothe
Papers: Mesenchymal Stromal Cells Are Required for Regeneration and Homeostatic Maintenance of Skeletal Muscle | Single Cell Analysis of Endothelial cellss Identified Organ-Specific Molecular Signatures and Heart-Specific Cell Populations and Molecular Features | Quantitative Clonal Analysis and Single-Cell Transcriptomics Reveal Division Kinetics, Hierarchy, and Fate of Oral Epithelial Progenitor Cells | Single-Cell Transcriptome Atlas of Murine Endothelial cellss | Developmental changes in myocardial B cells mirror changes in B cells associated with different organs
Tissue: Multiple tissues

Markers, PMID 31091443 (5):
Cenpe, Eomes, Pecam1, Slc1a3, Top2a

Markers, PMID 31850371 (5):
Bsg Itm2a Pglyrp1 Slc2a1 Slcolc1

Markers, PMID 31850371 (2):
Clec4g, Dnase113

Markers, PMID 31850371 (3):
Ace, Foxf1, Tmem100

Markers, PMID 31850371 (2):
- Angptl4 (angiopoietin-like 4)
- Csf2rb (colony stimulating factor 2 receptor, beta, low-affinity (granulocyte-macrophage))

Markers, PMID 31850371 (1):
- Slc28a2 (solute carrier family 28 (sodium-coupled nucleoside transporter), member 2)

Markers, PMID 31944177 (2):
- Cdh5 (cadherin 5)
- Pecam1 (platelet/endothelial cell adhesion molecule 1)

Markers, PMID 32059779 (2):
Gkn3, Hey1

Markers, PMID 32059779 (1):
- Esm1 (endothelial cell-specific molecule 1)

Markers, PMID 32059779 (2):
- Cdh5 (cadherin 5)
- Pecam1 (platelet/endothelial cell adhesion molecule 1)

Markers, PMID 32059779 (24):
Mecom, Kdr, Isg15, Fbln5, Cfh, Fmo1, Aplnr, Vwf, lfit1, Mgp, Bgn, Cxcl12, Lgals1, lfit3, Trp53i11, Col4a1, Fmo2, Rgcc, Rbp7, Hey1, lfit3b, Vcam1, Endou, Apln

Markers, PMID 32059779 (2):
- Prox1 (prospero homeobox 1)
- Lyve1 (lymphatic vessel endothelial hyaluronan receptor 1)

Markers, PMID 32059779 (2):
- Cdh5 (cadherin 5)
- Pecam1 (platelet/endothelial cell adhesion molecule 1)

Markers, PMID 32059779 (1):
Bgn

Markers, PMID 32663200 (1):
- Pecam1 (platelet/endothelial cell adhesion molecule 1)

Markers, PMID 32949498 (11):
Ackr5, Aqp1, Dnase1l3, Ehd3, Eng, Fcgr2b, Igfbp7, Kdr, Mcam, Oit3, Ptprb

Markers, PMID 32949498 (12):
Ackr5, Efnb1, Gpihbp1, Adgrg6, Wnt2, Aqp1, Adgrf5, Ptprb, Eng, Dnase1l3, Rspo3, Igfbp7

Markers, PMID 32949498 (2):
- Wnt2 (WNT family member 2)
- Rspo3 (R-spondin 3)

Markers, PMID 32949498 (2):
Adgrg6, Efnb1
